Gene set: Stromal Cell Mammary CL:0000499
Species: Mus musculus
Database: Enrichr library Tabula Muris
Set type: marker genes of a cell type
Resource: https://tabula-muris.ds.czbiohub.org/

Genes (90):
- Abi3bp (ABI family member 3 binding protein)
- Adam23 (a disintegrin and metallopeptidase domain 23)
- Adamts5 (ADAM metallopeptidase with thrombospondin type 1 motif 5)
- Adamtsl1 (ADAMTS-like 1)
- Apod (apolipoprotein D)
- Bicc1 (BicC family RNA binding protein 1)
- Ccdc80 (coiled-coil domain containing 80)
- Ccl11 (C-C motif chemokine ligand 11)
- Cd248 (CD248 antigen, endosialin)
- Cd34 (CD34 antigen)
- Clec3b (C-type lectin domain family 3, member b)
- Col1a1 (collagen, type I, alpha 1)
- Col1a2 (collagen, type I, alpha 2)
- Col3a1 (collagen, type III, alpha 1)
- Col5a1 (collagen, type V, alpha 1)
- Col5a2 (collagen, type V, alpha 2)
- Col5a3 (collagen, type V, alpha 3)
- Col6a1 (collagen, type VI, alpha 1)
- Col6a2 (collagen, type VI, alpha 2)
- Col6a3 (collagen, type VI, alpha 3)
- Colec12 (collectin sub-family member 12)
- Cpxm1 (carboxypeptidase X, M14 family member 1)
- Ctsk (cathepsin K)
- Cygb (cytoglobin)
- Dcn (decorin)
- Ddr2 (discoidin domain receptor family, member 2)
- Dpep1 (dipeptidase 1)
- Dpt (dermatopontin)
- Ebf1 (early B cell factor 1)
- Ebf2 (early B cell factor 2)
- Efemp1 (epidermal growth factor-containing fibulin-like extracellular matrix protein 1)
- Emilin2 (elastin microfibril interfacer 2)
- Enpep (glutamyl aminopeptidase)
- Fap (fibroblast activation protein)
- Fgl2 (fibrinogen-like protein 2)
- Fn1 (fibronectin 1)
- Fndc1 (fibronectin type III domain containing 1)
- Fxyd1 (FXYD domain-containing ion transport regulator 1)
- Has1 (hyaluronan synthase 1)
- Htra3 (HtrA serine peptidase 3)
- Ifi211 (interferon activated gene 211)
- Igf1 (insulin-like growth factor 1)
- Igfbp6 (insulin-like growth factor binding protein 6)
- Islr (immunoglobulin superfamily containing leucine-rich repeat)
- Itih5 (inter-alpha-trypsin inhibitor, heavy chain 5)
- Lama2 (laminin, alpha 2)
- Loxl1 (lysyl oxidase-like 1)
- Loxl2 (lysyl oxidase-like 2)
- Lpar1 (lysophosphatidic acid receptor 1)
- Lpl (lipoprotein lipase)
- Lrrc17 (leucine rich repeat containing 17)
- Lrrc61 (leucine rich repeat containing 61)
- Lrrn4cl (LRRN4 C-terminal like)
- Lsp1 (lymphocyte specific 1)
- Lum (lumican)
- Metrnl (meteorin, glial cell differentiation regulator-like)
- Mfap5 (microfibrillar associated protein 5)
- Mmp19 (matrix metallopeptidase 19)
- Mmp3 (matrix metallopeptidase 3)
- Mrc2 (mannose receptor, C type 2)
- Mxra8 (matrix-remodelling associated 8)
- Ndn (necdin, MAGE family member)
- Nid1 (nidogen 1)
- Nnmt (nicotinamide N-methyltransferase)
- Nova1 (NOVA alternative splicing regulator 1)
- Ogn (osteoglycin)
- Olfml2b (olfactomedin-like 2B)
- Pcolce (procollagen C-endopeptidase enhancer protein)
- Pcolce2 (procollagen C-endopeptidase enhancer 2)
- Pdgfra (platelet derived growth factor receptor, alpha polypeptide)
- Penk (preproenkephalin)
- Pla1a (phospholipase A1 member A)
- Qpct (glutaminyl-peptide cyclotransferase (glutaminyl cyclase))
- Rarres2 (retinoic acid receptor responder (tazarotene induced) 2)
- Scara5 (scavenger receptor class A, member 5)
- Serpinf1 (serine (or cysteine) peptidase inhibitor, clade F, member 1)
- Serping1 (serine (or cysteine) peptidase inhibitor, clade G, member 1)
- Sgce (sarcoglycan, epsilon)
- Slit3 (slit guidance ligand 3)
- Sod3 (superoxide dismutase 3, extracellular)
- Srpx (sushi-repeat-containing protein)
- Srpx2 (sushi-repeat-containing protein, X-linked 2)
- Svep1 (sushi, von Willebrand factor type A, EGF and pentraxin domain containing 1)
- Thbs2 (thrombospondin 2)
- Thbs3 (thrombospondin 3)
- Thy1 (thymus cell antigen 1, theta)
- Tmeff2 (transmembrane protein with EGF-like and two follistatin-like domains 2)
- Tnfaip6 (tumor necrosis factor alpha induced protein 6)
- Tnxb (tenascin XB)
- Zeb2 (zinc finger E-box binding homeobox 2)
